# regulation of cell morphogenesis (GO:0022604)

Organism: Drosophila melanogaster
Source: FlyEnrichr library GO Biological Process GeneRIF Predicted zscore
Set type: genes predicted for the term from their co-expression with genes already linked to it

Genes (119):
Syn, noc, ths, Dop1R2, Dll, Eph, Rbp, Nep1, AGO1, Gli, ogre, esn, jeb, Oamb, RabX4, TkR86C, Ggamma1, Actbeta, dac, TfAP-2, 5-HT1A, Lrp4, Ten-a, pHCl-1, sNPF,
tow, fz2, Cds, Lar, CaMKII, Sema2b, Rab3, Schip1, miple1, elav, lap, 2mit, Fas3, Lis-1, unc-104, heph, chn, rg, futsch, Toll-7, PlexB, B-H1, Plc21C, Appl, PKD,
aPKC, CASK, tau, gogo, Syt1, Alk, 5-HT2B, Blimp-1, Nlg3, Dop1R1, 18w, trn, Sema1a, Zyx, emc, hbs, Syt4, rut, Shal, ewg, Hs3st-A, fwe, stmA, Cirl, nSyb,
Sik2, Lgr1, ab, stan, Snap25, toy, unc-13, Inx2, mGluR, shi, fred, Cadps, Pur-alpha, sas, Nrx-1, pan, Egfr, TBPH, Tace, Nep3, comt, vari, gl, Nrx-IV, elB,
Sxl, Dad, Galphao, rdgB, Aplip1, Cow, Rbfox1, drl, Ace, Nlg2, bchs, Pka-C1, dlg1, wnd, cmpy, sdt, Gfrl, dally, Octalpha2R
